Fibrocartilage chondrocyte, Cartilage
Homo sapiens, CellMarker 2.0

Papers: Comparison of the major cell populations among osteoarthritis, Kashin-Beck disease and healthy chondrocytes by single-cell RNA-seq analysis. Cell death & disease 2021 (PMID 34045450)
Tissue: Cartilage
Condition: normal

Marker genes (5):
- S100A6 (S100 calcium binding protein A6): experiment (PMID 34045450)
- LMCD1 (LIM and cysteine rich domains 1): experiment (PMID 34045450)
- MYL9 (myosin light chain 9): experiment (PMID 34045450)
- SH3BGRL3 (SH3 domain binding glutamate rich protein like 3): experiment (PMID 34045450)
- IGFBP5 (insulin like growth factor binding protein 5): experiment (PMID 34045450)
